Relations of Homo sapiens PRG2 in curated interaction databases, through Pathway Commons

PRG2 interacts with ACTA2 (BioGRID) [PMID 26186194]; ADAM10 (BioGRID) [PMID 33961781]; ADAM15 (BioGRID) [PMID 33961781]; ADAM21 (BioGRID) [PMID 33961781]; ADAM9 (BioGRID) [PMID 33961781]; ADAMTS1 (IntAct/BioGRID) [PMID 26186194, 28514442, 33961781]; ADAMTS14 (BioGRID) [PMID 33961781]; ADAMTS2 (IntAct/BioGRID) [PMID 26186194, 28514442, 33961781]; ADAMTS7 (BioGRID) [PMID 33961781]; ADGRG1 (BioGRID) [PMID 33961781]; AGT (HPRD) [PMID 7539791]; AKT1 (HPRD) [PMID 10698680]; ALG13 (IntAct/BioGRID) [PMID 28514442, 33961781]; APLP2 (BioGRID) [PMID 33961781]; APP (BioGRID) [PMID 33961781]; ARMC8 (IntAct/BioGRID) [PMID 26186194, 28514442, 33961781]; ARSK (BioGRID) [PMID 33961781]; ART5 (BioGRID) [PMID 33961781]; B3GNT2 (BioGRID) [PMID 33961781]; B4GALNT1 (BioGRID) [PMID 33961781]; B4GALNT3 (BioGRID) [PMID 33961781]; B4GALT4 (BioGRID) [PMID 33961781]; BACE2 (BioGRID) [PMID 33961781]; BDNF (BioGRID) [PMID 33961781]; BMP1 (BioGRID) [PMID 33961781].
PRG2 interacts with BMP4 (BioGRID) [PMID 33961781]; BMP8A (BioGRID) [PMID 33961781]; BORA (BioGRID) [PMID 33961781]; C1QL4 (BioGRID) [PMID 33961781]; CACNA2D2 (BioGRID) [PMID 33961781]; CD151 (BioGRID) [PMID 33961781]; CEBPB (BIND) [PMID 12202480]; CEBPE (BIND) [PMID 12202480]; CELSR1 (BioGRID) [PMID 33961781]; CELSR2 (BioGRID) [PMID 33961781]; CERCAM (BioGRID) [PMID 33961781]; CHD3 (IntAct/BioGRID/HPRD) [PMID 16169070]; CHID1 (BioGRID) [PMID 33961781]; CHPF2 (BioGRID) [PMID 33961781]; CHRD (BioGRID) [PMID 33961781]; CHRNA5 (BioGRID) [PMID 33961781]; CHST12 (BioGRID) [PMID 33961781]; CHST14 (BioGRID) [PMID 33961781]; CILP2 (BioGRID) [PMID 33961781]; CLN5 (BioGRID) [PMID 33961781]; CLPTM1 (BioGRID) [PMID 33961781]; CLSTN1 (BioGRID) [PMID 33961781]; CLSTN3 (BioGRID) [PMID 33961781]; CNTNAP3 (BioGRID) [PMID 33961781]; CNTNAP3B (BioGRID) [PMID 33961781].
PRG2 interacts with COL18A1 (BioGRID) [PMID 33961781]; COL6A1 (BioGRID) [PMID 33961781]; COL6A2 (BioGRID) [PMID 26186194, 33961781]; CPA4 (BioGRID) [PMID 33961781]; CRELD2 (BioGRID) [PMID 33961781]; CRLF1 (BioGRID) [PMID 33961781]; CRTAP (BioGRID) [PMID 33961781]; CSF2 (HPRD) [PMID 7727786]; CSPG4 (BioGRID) [PMID 33961781]; CTBS (BioGRID) [PMID 33961781]; CTHRC1 (BioGRID) [PMID 33961781]; CTSH (BioGRID) [PMID 33961781]; DICER1 (IntAct/BioGRID) [PMID 26186194, 28514442]; DIPK2A (BioGRID) [PMID 33961781]; DSC2 (BioGRID) [PMID 33961781]; DUSP11 (BioGRID) [PMID 26186194]; DVL2 (IntAct/BioGRID) [PMID 26186194, 28514442, 33961781]; ECE1 (BioGRID) [PMID 33961781]; EDEM2 (BioGRID) [PMID 33961781]; EDEM3 (BioGRID) [PMID 33961781]; EGFL7 (BioGRID) [PMID 33961781]; ENTPD2 (BioGRID) [PMID 33961781]; ENTPD6 (BioGRID) [PMID 33961781]; EOGT (BioGRID) [PMID 33961781]; EPHB4 (BioGRID) [PMID 33961781].
PRG2 interacts with ERFE (BioGRID) [PMID 33961781]; ERGIC2 (BioGRID) [PMID 26186194]; EXT2 (BioGRID) [PMID 33961781]; EXTL3 (BioGRID) [PMID 33961781]; FBN2 (BioGRID) [PMID 26186194, 33961781]; FBP1 (BioGRID) [PMID 32041737]; FGFR3 (BioGRID) [PMID 33961781]; FGFR4 (BioGRID) [PMID 33961781]; FOXF1 (IntAct/BioGRID) [PMID 28514442, 33961781]; FOXF2 (IntAct/BioGRID) [PMID 26186194, 28514442, 33961781]; FOXRED2 (BioGRID) [PMID 33961781]; FRAS1 (BioGRID) [PMID 33961781]; FUT11 (IntAct/BioGRID) [PMID 26186194, 28514442, 33961781]; FUT8 (BioGRID) [PMID 33961781]; GALNS (IntAct/BioGRID) [PMID 28514442, 33961781]; GALNT12 (BioGRID) [PMID 33961781]; GALNT14 (BioGRID) [PMID 33961781]; GALNT18 (BioGRID) [PMID 33961781]; GANAB (BioGRID) [PMID 33961781]; GAS6 (BioGRID) [PMID 33961781]; GATA1 (BIND) [PMID 12202480]; GDF15 (BioGRID) [PMID 33961781]; GID4 (IntAct/BioGRID) [PMID 26186194, 28514442, 33961781]; GID8 (IntAct/BioGRID) [PMID 26186194, 28514442, 33961781]; GLG1 (BioGRID) [PMID 33961781].
PRG2 interacts with GNPTG (BioGRID) [PMID 33961781]; GPC1 (BioGRID) [PMID 33961781]; GPRASP2 (IntAct/BioGRID) [PMID 26186194, 28514442, 33961781]; GPX8 (BioGRID) [PMID 33961781]; GUSB (BioGRID) [PMID 33961781]; H6PD (BioGRID) [PMID 33961781]; HAPLN3 (BioGRID) [PMID 33961781]; HFE (BioGRID) [PMID 33961781]; HLA-A (IntAct/BioGRID) [PMID 26186194, 28514442]; HLA-E (BioGRID) [PMID 33961781]; HLA-F (BioGRID) [PMID 33961781]; HS3ST1 (BioGRID) [PMID 33961781]; HS6ST2 (BioGRID) [PMID 33961781]; HSPA13 (BioGRID) [PMID 33961781]; HSPG2 (BioGRID) [PMID 33961781]; HYAL1 (BioGRID) [PMID 33961781]; HYAL2 (BioGRID) [PMID 33961781]; ICAM5 (BioGRID) [PMID 33961781]; IL17RA (BioGRID) [PMID 33961781]; ITGA6 (BioGRID) [PMID 33961781]; ITGA7 (BioGRID) [PMID 33961781]; ITGAV (BioGRID) [PMID 33961781]; JAG2 (BioGRID) [PMID 33961781]; JMJD4 (IntAct/BioGRID) [PMID 26186194, 28514442, 33961781]; JMJD8 (BioGRID) [PMID 33961781].
PRG2 interacts with KREMEN2 (BioGRID) [PMID 33961781]; LAMA5 (BioGRID) [PMID 33961781]; LAMB2 (BioGRID) [PMID 33961781]; LAMB3 (BioGRID) [PMID 33961781]; LAMC1 (BioGRID) [PMID 33961781]; LAMC2 (BioGRID) [PMID 33961781]; LAMC3 (BioGRID) [PMID 33961781]; LDLR (IntAct/BioGRID) [PMID 26186194, 28514442, 33961781]; LIPA (BioGRID) [PMID 33961781]; LMAN1 (BioGRID) [PMID 33961781]; LOXL2 (BioGRID) [PMID 33961781]; LOXL4 (BioGRID) [PMID 33961781]; LRFN3 (BioGRID) [PMID 33961781]; LRP5 (BioGRID) [PMID 33961781]; LRP6 (BioGRID) [PMID 33961781]; LTBP3 (BioGRID) [PMID 33961781]; LTBP4 (BioGRID) [PMID 33961781]; MAEA (IntAct/BioGRID) [PMID 26186194, 28514442, 33961781]; MAN2A1 (BioGRID) [PMID 33961781]; MAN2A2 (BioGRID) [PMID 33961781]; MAN2B1 (BioGRID) [PMID 33961781]; MAN2B2 (BioGRID) [PMID 33961781]; MANBA (BioGRID) [PMID 33961781]; MAP7 (BioGRID) [PMID 33961781]; MAPK4 (BioGRID) [PMID 33961781].
PRG2 interacts with MBTPS1 (BioGRID) [PMID 33961781]; MELK (BioGRID) [PMID 26186194, 33961781]; MELTF (BioGRID) [PMID 33961781]; METRN (BioGRID) [PMID 33961781]; METRNL (BioGRID) [PMID 33961781]; MGAT5 (BioGRID) [PMID 33961781]; MIA2 (BioGRID) [PMID 33961781]; MIA3 (BioGRID) [PMID 33961781]; MINPP1 (BioGRID) [PMID 33961781]; MKLN1 (IntAct/BioGRID) [PMID 26186194, 28514442, 33961781]; MMP15 (BioGRID) [PMID 33961781]; MR1 (BioGRID) [PMID 33961781]; MRPS12 (BioGRID) [PMID 33961781]; MSLN (BioGRID) [PMID 33961781]; MST1R (BioGRID) [PMID 33961781]; MTFR1L (IntAct/BioGRID) [PMID 26186194, 28514442, 33961781]; N4BP2L2 (IntAct/BioGRID) [PMID 26186194, 28514442, 33961781]; NAAA (BioGRID) [PMID 33961781]; NAGA (BioGRID) [PMID 33961781]; NAGLU (BioGRID) [PMID 33961781]; NMU (BioGRID) [PMID 33961781]; NOMO1 (BioGRID) [PMID 33961781]; NOTCH1 (BioGRID) [PMID 33961781]; NOTCH2 (BioGRID) [PMID 33961781]; NOTCH3 (BioGRID) [PMID 33961781].
PRG2 interacts with NR2C2 (BioGRID) [PMID 30463901]; NXPH4 (BioGRID) [PMID 33961781]; OLFM2 (BioGRID) [PMID 33961781]; OXSR1 (BioGRID) [PMID 33961781]; P3H1 (BioGRID) [PMID 33961781]; P3H3 (BioGRID) [PMID 33961781]; P3H4 (BioGRID) [PMID 26186194, 33961781]; P4HTM (BioGRID) [PMID 33961781]; PAM (BioGRID) [PMID 33961781]; PAPPA (IntAct/BioGRID/HPRD) [PMID 7685339, 10913121, 12421832]; PASK (IntAct/BioGRID) [PMID 26186194, 28514442, 33961781]; PATZ1 (BioGRID) [PMID 26186194]; PBXIP1 (BioGRID) [PMID 33961781]; PCDH1 (BioGRID) [PMID 33961781]; PCSK5 (IntAct/BioGRID) [PMID 28514442, 33961781]; PCSK6 (BioGRID) [PMID 33961781]; PCSK9 (BioGRID) [PMID 33961781]; PCYOX1 (BioGRID) [PMID 33961781]; PHLDB3 (BioGRID) [PMID 26186194]; PIAS1 (BioGRID) [PMID 34537242]; PIGK (BioGRID) [PMID 33961781]; PIGT (BioGRID) [PMID 33961781]; PKMYT1 (BioGRID) [PMID 33961781]; PLAU (BioGRID) [PMID 33961781]; PLEKHG4 (BioGRID) [PMID 26186194].
PRG2 interacts with PLXNA1 (BioGRID) [PMID 33961781]; POGLUT1 (BioGRID) [PMID 33961781]; POGLUT2 (BioGRID) [PMID 33961781]; POGLUT3 (BioGRID) [PMID 33961781]; POMGNT1 (BioGRID) [PMID 33961781]; POMGNT2 (BioGRID) [PMID 33961781]; POMK (BioGRID) [PMID 33961781]; PON2 (BioGRID) [PMID 33961781]; POTEE (IntAct/BioGRID) [PMID 26186194, 28514442, 33961781]; PPP1R9A (IntAct/BioGRID) [PMID 30021884]; PPP6R1 (IntAct/BioGRID) [PMID 26186194, 28514442, 33961781]; PPP6R2 (BioGRID) [PMID 26186194]; PPP6R3 (BioGRID) [PMID 33961781]; PRCP (BioGRID) [PMID 33961781]; PRF1 (BioGRID) [PMID 33961781]; PRKCZ (HPRD) [PMID 11222751]; PROS1 (BioGRID) [PMID 33961781]; PRSS12 (BioGRID) [PMID 33961781]; PTPRU (BioGRID) [PMID 33961781]; PXDN (BioGRID) [PMID 33961781]; QSOX1 (BioGRID) [PMID 33961781]; RAB11A (BioGRID) [PMID 33961781]; RANBP10 (IntAct/BioGRID) [PMID 26186194, 28514442, 33961781]; RANBP9 (IntAct/BioGRID) [PMID 26186194, 28514442, 33961781]; RBM48 (IntAct/BioGRID/HPRD) [PMID 16169070].
PRG2 interacts with RCN2 (BioGRID) [PMID 33961781]; RMND5A (IntAct/BioGRID) [PMID 26186194, 28514442, 33961781]; RMND5B (BioGRID) [PMID 33961781]; SCARA3 (BioGRID) [PMID 33961781]; SELENON (IntAct/BioGRID) [PMID 26186194, 28514442, 33961781]; SEMA3B (BioGRID) [PMID 33961781]; SEMA3C (BioGRID) [PMID 33961781]; SEMA4B (BioGRID) [PMID 33961781]; SEMA4G (BioGRID) [PMID 33961781]; SEMA6B (BioGRID) [PMID 33961781]; SENP1 (BioGRID) [PMID 33961781]; SGSH (BioGRID) [PMID 33961781]; SIPA1L2 (IntAct/BioGRID) [PMID 26186194, 28514442, 33961781]; SLC25A11 (IntAct/BioGRID) [PMID 26186194, 28514442]; SLC39A6 (BioGRID) [PMID 33961781]; SLCO1A2 (BioGRID) [PMID 33961781]; SORL1 (BioGRID) [PMID 33961781]; SPEM1 (IntAct/BioGRID) [PMID 26186194, 28514442]; SPI1 (BIND) [PMID 12202480]; SPINT1 (BioGRID) [PMID 33961781]; ST14 (BioGRID) [PMID 33961781]; SULF2 (BioGRID) [PMID 33961781]; SUMF1 (BioGRID) [PMID 33961781]; SUN2 (BioGRID) [PMID 33961781]; TAPBP (BioGRID) [PMID 33961781].
PRG2 interacts with TGFB1 (BioGRID) [PMID 33961781]; THBS1 (BioGRID) [PMID 33961781]; THSD4 (BioGRID) [PMID 33961781]; THUMPD3 (BioGRID) [PMID 26186194]; TIMP2 (BioGRID) [PMID 33961781]; TINAGL1 (BioGRID) [PMID 33961781]; TLL2 (BioGRID) [PMID 33961781]; TMEM131 (BioGRID) [PMID 33961781]; TMEM132A (BioGRID) [PMID 33961781]; TNFRSF6B (BioGRID) [PMID 33961781]; TOR1AIP2 (BioGRID) [PMID 33961781]; TOR1B (BioGRID) [PMID 33961781]; TOR3A (IntAct/BioGRID) [PMID 26186194, 28514442, 33961781]; TRIM31 (BioGRID) [PMID 34650049]; TRPC4AP (IntAct/BioGRID) [PMID 26186194, 28514442, 33961781]; TTC13 (BioGRID) [PMID 33961781]; TTC17 (BioGRID) [PMID 33961781]; TUBA1A (BioGRID) [PMID 26186194]; TUBA4A (IntAct/BioGRID) [PMID 26186194, 28514442, 33961781]; TUBB1 (IntAct/BioGRID) [PMID 26186194, 28514442, 33961781]; TUBB3 (BioGRID) [PMID 26186194, 33961781]; TUBB8 (BioGRID) [PMID 26186194, 33961781]; TUBGCP6 (BioGRID) [PMID 26186194]; UGGT2 (BioGRID) [PMID 33961781]; UGT8 (BioGRID) [PMID 33961781].
PRG2 interacts with USP48 (BioGRID) [PMID 36607699]; VANGL1 (BioGRID) [PMID 33961781]; VCAN (BioGRID) [PMID 33961781]; VWA1 (BioGRID) [PMID 33961781]; VWDE (IntAct/BioGRID) [PMID 26186194, 28514442, 33961781]; WDR26 (IntAct/BioGRID) [PMID 26186194, 28514442, 33961781]; YPEL5 (IntAct/BioGRID) [PMID 26186194, 28514442, 33961781]; ZMYM3 (BioGRID) [PMID 26186194, 33961781]; ZMYND19 (IntAct/BioGRID) [PMID 26186194, 28514442, 33961781]; ZNF460 (IntAct/BioGRID) [PMID 26186194, 28514442, 33961781]; ZNF589 (IntAct/BioGRID) [PMID 26186194, 28514442]; ZRANB1 (BioGRID) [PMID 35944360]; ZSWIM8 (IntAct/BioGRID) [PMID 26186194, 28514442, 33961781].
PRG2 is in a complex with AGT (CORUM) [PMID 7539791]; C3 (CORUM) [PMID 7539791]; PAPPA (CORUM) [PMID 7539791].